Organism: Homo sapiens
Source: miEAA, GO Annotations indirect mature

microRNAs (68):
hsa-miR-17-5p, hsa-miR-3148, hsa-miR-6739-5p, hsa-miR-519c-3p, hsa-miR-128-3p, hsa-miR-93-5p, hsa-miR-559, hsa-miR-3908, hsa-miR-548bb-5p, hsa-miR-548ak, hsa-miR-106b-5p, hsa-miR-548b-5p, hsa-miR-26b-5p, hsa-miR-877-3p, hsa-miR-3942-5p, hsa-miR-548ar-5p, hsa-miR-548ay-5p, hsa-miR-526b-3p, hsa-miR-548a-5p, hsa-miR-1252-5p, hsa-miR-183-5p, hsa-miR-4496, hsa-miR-548ab, hsa-miR-548j-5p, hsa-miR-4796-3p,
hsa-miR-548h-5p, hsa-miR-130b-3p, hsa-miR-20b-5p, hsa-miR-548ae-5p, hsa-miR-548ad-5p, hsa-miR-548n, hsa-miR-548as-5p, hsa-miR-519d-3p, hsa-miR-548ap-5p, hsa-miR-548au-5p, hsa-miR-8066, hsa-miR-548aq-5p, hsa-miR-4766-3p, hsa-miR-7-5p, hsa-miR-548c-5p, hsa-miR-4703-5p, hsa-miR-4311, hsa-miR-21-5p, hsa-miR-3611, hsa-miR-3609, hsa-miR-106a-5p, hsa-miR-519a-3p, hsa-miR-20a-5p, hsa-miR-548ag, hsa-miR-4465,
hsa-miR-548m, hsa-miR-548i, hsa-miR-548y, hsa-miR-519b-3p, hsa-miR-570-5p, hsa-miR-548w, hsa-miR-548ba, hsa-miR-548am-5p, hsa-miR-548d-5p, hsa-miR-1297, hsa-miR-548ai, hsa-miR-548ah-5p, hsa-miR-5697, hsa-miR-6715a-3p, hsa-miR-26a-5p, hsa-miR-548o-5p, hsa-miR-6715b-3p, hsa-miR-335-5p

microRNA set: fucose transmembrane transporter activity (GO:0015150)
